Muscle Damage
Homo sapiens, miEAA, TAM Function precursor

microRNAs (8):
hsa-mir-1-1, hsa-mir-133a-1, hsa-mir-133a-2, hsa-mir-133b, hsa-mir-1-2, hsa-mir-499a, hsa-mir-206, hsa-mir-499b
